# AC154200.1

Organism: Mus musculus
Source: miEAA, NPInter precursor

microRNAs (3):
- mmu-mir-494
- mmu-mir-132
- mmu-mir-212
